Organism: Homo sapiens
Source: Gene Ontology annotations
Aspect: molecular function
Evidence codes: IBA biological aspect of ancestor; IDA direct assay; IEA electronic annotation

Genes annotated directly (9):
- CA1 (carbonic anhydrase 1): enables, IDA PMID:2114290
- CA10 (carbonic anhydrase 10 (inactive)): enables, IBA
- CA11 (carbonic anhydrase 11 (inactive)): enables, IBA
- CYP2S1 (cytochrome P450 family 2 subfamily S member 1): enables, IDA PMID:21068195
- ECHDC3 (enoyl-CoA hydratase domain containing 3): enables, IBA
- ENOSF1 (enolase superfamily member 1): enables, IBA; IEA
- L3HYPDH (trans-L-3-hydroxyproline dehydratase): enables, IDA PMID:22528483; IBA; IEA
- NAXD (NAD(P)HX dehydratase): enables, IEA
- TGDS (TDP-glucose 4,6-dehydratase): enables, IEA

Further genes annotated to more specific terms (53):
- CDYL (chromodomain Y like)
- CBS (cystathionine beta-synthase)
- CYP1A1 (cytochrome P450 family 1 subfamily A member 1)
- FASN (fatty acid synthase)
- CA12 (carbonic anhydrase 12)
- PCBD2 (pterin-4 alpha-carbinolamine dehydratase 2)
- ENO2 (enolase 2)
- GMDS (GDP-mannose 4,6-dehydratase)
- TBXAS1 (thromboxane A synthase 1)
- HADHA (hydroxyacyl-CoA dehydrogenase trifunctional multienzyme complex subunit alpha)
- ALOXE3 (arachidonate epidermal lipoxygenase 3)
- CA7 (carbonic anhydrase 7)
- ENO1 (enolase 1)
- CA4 (carbonic anhydrase 4)
- HACD1 (3-hydroxyacyl-CoA dehydratase 1)
- APIP (APAF1 interacting protein)
- PTGIS (prostaglandin I2 synthase)
- UROS (uroporphyrinogen III synthase)
- ENO3 (enolase 3)
- CA8 (carbonic anhydrase 8 (inactive))
- DGLUCY (D-glutamate cyclase)
- CA6 (carbonic anhydrase 6)
- PCBD1 (pterin-4 alpha-carbinolamine dehydratase 1)
- PARK7 (Parkinsonism associated deglycase)
- CA5B (carbonic anhydrase 5B)
- AUH (AU RNA binding methylglutaconyl-CoA hydratase)
- CA5BP1 (carbonic anhydrase 5B pseudogene 1)
- ALAD (aminolevulinate dehydratase)
- ECHS1 (enoyl-CoA hydratase, short chain 1)
- ACO1 (aconitase 1)
- ECHDC2 (enoyl-CoA hydratase domain containing 2)
- HADHB (hydroxyacyl-CoA dehydrogenase trifunctional multienzyme complex subunit beta)
- IREB2 (iron responsive element binding protein 2)
- HACD2 (3-hydroxyacyl-CoA dehydratase 2)
- CYP1A2 (cytochrome P450 family 1 subfamily A member 2)
- ACO2 (aconitase 2)
- FH (fumarate hydratase)
- HTD2 (hydroxyacyl-thioester dehydratase type 2)
- UROC1 (urocanate hydratase 1)
- EHHADH (enoyl-CoA hydratase and 3-hydroxyacyl CoA dehydrogenase)
- GATD1 (glutamine amidotransferase class 1 domain containing 1)
- CA9 (carbonic anhydrase 9)
- CA2 (carbonic anhydrase 2)
- CA14 (carbonic anhydrase 14)
- ALOX15 (arachidonate 15-lipoxygenase)
- CA5A (carbonic anhydrase 5A)
- HACD4 (3-hydroxyacyl-CoA dehydratase 4)
- CA3 (carbonic anhydrase 3)
- HSD17B4 (hydroxysteroid 17-beta dehydrogenase 4)
- HACD3 (3-hydroxyacyl-CoA dehydratase 3)
- CYP1B1 (cytochrome P450 family 1 subfamily B member 1)
- ENO4 (enolase 4)
- CA13 (carbonic anhydrase 13)

GO term: hydro-lyase activity
Catalysis of the cleavage of a carbon-oxygen bond by elimination of water.
Identifier: GO:0016836
Parent terms: is a carbon-oxygen lyase activity
Child terms with annotated genes: aconitate hydratase activity (3); carbonate dehydratase activity (15); cystathionine beta-synthase activity (1); enoyl-CoA hydratase activity (14); fumarate hydratase activity (1); methylglutaconyl-CoA hydratase activity (1); phosphopyruvate hydratase activity (4); porphobilinogen synthase activity (1); uroporphyrinogen-III synthase activity (1); 4-alpha-hydroxytetrahydrobiopterin dehydratase activity (2); GDP-mannose 4,6-dehydratase activity (1); urocanate hydratase activity (1); cyanamide hydratase activity (2); (3R)-hydroxyacyl-[acyl-carrier-protein] dehydratase activity (2); glyoxalase III activity (2); 3alpha,7alpha,12alpha-trihydroxy-5beta-cholest-24-enoyl-CoA hydratase activity (1); methylthioribulose 1-phosphate dehydratase activity (1); ATP-dependent NAD(P)H-hydrate dehydratase activity (1); D-glutamate cyclase activity (1); itaconyl-CoA hydratase activity (1); L-fuconate dehydratase activity (1); trans-L-3-hydroxyproline dehydratase activity (1); UDP-glucose 4,6-dehydratase activity (1); hydroperoxy icosatetraenoate dehydratase activity (8); glyoxalase (glycolic acid-forming) activity (1)
